Cross-presentation of soluble exogenous antigens (endosomes)
Homo sapiens, Harmonizome dataset Reactome Pathways 2014

Link: http://www.reactome.org/PathwayBrowser/#/R-HSA-1236978
Set type: pathway

Genes (49):
- CD207 (CD207 molecule)
- FCGR1A (Fc gamma receptor Ia)
- FCGR1BP (Fc gamma receptor Ib, pseudogene)
- MRC1 (mannose receptor C-type 1)
- MRC2 (mannose receptor C-type 2)
- PSMA1 (proteasome 20S subunit alpha 1)
- PSMA2 (proteasome 20S subunit alpha 2)
- PSMA3 (proteasome 20S subunit alpha 3)
- PSMA4 (proteasome 20S subunit alpha 4)
- PSMA5 (proteasome 20S subunit alpha 5)
- PSMA6 (proteasome 20S subunit alpha 6)
- PSMA7 (proteasome 20S subunit alpha 7)
- PSMA8 (proteasome 20S subunit alpha 8)
- PSMB1 (proteasome 20S subunit beta 1)
- PSMB10 (proteasome 20S subunit beta 10)
- PSMB11 (proteasome subunit beta 11)
- PSMB2 (proteasome 20S subunit beta 2)
- PSMB3 (proteasome 20S subunit beta 3)
- PSMB4 (proteasome 20S subunit beta 4)
- PSMB5 (proteasome 20S subunit beta 5)
- PSMB6 (proteasome 20S subunit beta 6)
- PSMB7 (proteasome 20S subunit beta 7)
- PSMB8 (proteasome 20S subunit beta 8)
- PSMB9 (proteasome 20S subunit beta 9)
- PSMC1 (proteasome 26S subunit, ATPase 1)
- PSMC2 (proteasome 26S subunit, ATPase 2)
- PSMC3 (proteasome 26S subunit, ATPase 3)
- PSMC4 (proteasome 26S subunit, ATPase 4)
- PSMC5 (proteasome 26S subunit, ATPase 5)
- PSMC6 (proteasome 26S subunit, ATPase 6)
- PSMD1 (proteasome 26S subunit, non-ATPase 1)
- PSMD10 (proteasome 26S subunit, non-ATPase 10)
- PSMD11 (proteasome 26S subunit, non-ATPase 11)
- PSMD12 (proteasome 26S subunit, non-ATPase 12)
- PSMD13 (proteasome 26S subunit, non-ATPase 13)
- PSMD14 (proteasome 26S subunit, non-ATPase 14)
- PSMD2 (proteasome 26S subunit ubiquitin receptor, non-ATPase 2)
- PSMD3 (proteasome 26S subunit, non-ATPase 3)
- PSMD4 (proteasome 26S subunit ubiquitin receptor, non-ATPase 4)
- PSMD5 (proteasome 26S subunit, non-ATPase 5)
- PSMD6 (proteasome 26S subunit, non-ATPase 6)
- PSMD7 (proteasome 26S subunit, non-ATPase 7)
- PSMD8 (proteasome 26S subunit, non-ATPase 8)
- PSMD9 (proteasome 26S subunit, non-ATPase 9)
- PSME1 (proteasome activator subunit 1)
- PSME2 (proteasome activator subunit 2)
- PSME3 (proteasome activator subunit 3)
- PSME4 (proteasome activator subunit 4)
- PSMF1 (proteasome inhibitor subunit 1)
